# cfa-miR-448

Organism: Canis lupus familiaris
Source: miRDB v6.0
Method: targets predicted by MirTarget, scored from 50 to 100; a score above 80 is most likely real

Predicted targets, score 80 to 90 (93):
- CNTNAP1 (contactin associated protein 1)
- TAF1 (TATA-box binding protein associated factor 1)
- PRKG1 (protein kinase cGMP-dependent 1)
- ETV5 (ETS variant transcription factor 5)
- FXR1 (FMR1 autosomal homolog 1)
- AHR (aryl hydrocarbon receptor)
- C31H21orf91 (chromosome 31 C21orf91 homolog)
- PHKB (phosphorylase kinase regulatory subunit beta)
- TACC1 (transforming acidic coiled-coil containing protein 1)
- IGF1R (insulin like growth factor 1 receptor)
- VPS33A (VPS33A core subunit of CORVET and HOPS complexes)
- MEF2C (myocyte enhancer factor 2C)
- MPPED2 (metallophosphoesterase domain containing 2)
- LIPC (lipase C, hepatic type)
- NEBL (nebulette)
- ITPR1 (inositol 1,4,5-trisphosphate receptor type 1)
- CPSF2 (cleavage and polyadenylation specific factor 2)
- YIPF2 (Yip1 domain family member 2)
- MFHAS1 (multifunctional ROCO family signaling regulator 1)
- BPNT2 (3'(2'), 5'-bisphosphate nucleotidase 2)
- CRY1 (cryptochrome circadian regulator 1)
- NCK1 (NCK adaptor protein 1)
- BTAF1 (B-TFIID TATA-box binding protein associated factor 1)
- PCDH8 (protocadherin 8)
- ATOH7 (atonal bHLH transcription factor 7)
- MIOS (meiosis regulator for oocyte development)
- CAPRIN1 (cell cycle associated protein 1)
- SHC1 (SHC adaptor protein 1)
- DTNA (dystrobrevin alpha)
- CEP97 (centrosomal protein 97)
- MAP2K6 (mitogen-activated protein kinase kinase 6)
- PIGA (phosphatidylinositol glycan anchor biosynthesis class A)
- SSH1 (slingshot protein phosphatase 1)
- EIF2A (eukaryotic translation initiation factor 2A)
- UNC5A (unc-5 netrin receptor A)
- MAP3K7 (mitogen-activated protein kinase kinase kinase 7)
- DYNLT3 (dynein light chain Tctex-type 3)
- CRTC1 (CREB regulated transcription coactivator 1)
- LGSN (lengsin, lens protein with glutamine synthetase domain)
- CNTN5 (contactin 5)
- SPTBN4 (spectrin beta, non-erythrocytic 4)
- RHEBL1 (RHEB like 1)
- SPOPL (speckle type BTB/POZ protein like)
- SEMA3A (semaphorin 3A)
- ELL2 (elongation factor for RNA polymerase II 2)
- POU2AF3 (POU class 2 homeobox associating factor 3)
- ADD1 (adducin 1)
- GLCE (glucuronic acid epimerase)
- NCOA7 (nuclear receptor coactivator 7)
- ORC2 (origin recognition complex subunit 2)
- DOCK9 (dedicator of cytokinesis 9)
- KLHL5 (kelch like family member 5)
- HECTD2 (HECT domain E3 ubiquitin protein ligase 2)
- LMBRD2 (LMBR1 domain containing 2)
- NEXMIF (neurite extension and migration factor)
- ATOSA (atos homolog A)
- SULT1E1 (sulfotransferase family 1E member 1)
- GRIP2 (glutamate receptor interacting protein 2)
- JRKL (JRK like)
- PRKAR2B (protein kinase cAMP-dependent type II regulatory subunit beta)
- DNAJC6 (DnaJ heat shock protein family (Hsp40) member C6)
- ZNF570 (zinc finger protein 570)
- CD3G (CD3 gamma subunit of T-cell receptor complex)
- ERICH4 (glutamate rich 4)
- ABLIM3 (actin binding LIM protein family member 3)
- CCNL2 (cyclin L2)
- MPC1 (mitochondrial pyruvate carrier 1)
- ALOX12 (arachidonate 12-lipoxygenase, 12S type)
- ATP11C (ATPase phospholipid transporting 11C)
- PAQR9 (progestin and adipoQ receptor family member 9)
- PAIP1 (poly(A) binding protein interacting protein 1)
- SAMD8 (sterile alpha motif domain containing 8)
- GPHN (gephyrin)
- PIGV (phosphatidylinositol glycan anchor biosynthesis class V)
- GPR158 (G protein-coupled receptor 158)
- RBM26 (RNA binding motif protein 26)
- KBTBD7 (kelch repeat and BTB domain containing 7)
- DZIP1L (DAZ interacting zinc finger protein 1 like)
- TAGAP (T cell activation RhoGTPase activating protein)
- DYNAP (dynactin associated protein)
- KREMEN1 (kringle containing transmembrane protein 1)
- FAM186A (family with sequence similarity 186 member A)
- PDS5A (PDS5 cohesin associated factor A)
- CYSLTR1 (cysteinyl leukotriene receptor 1)
- FANCL (FA complementation group L)
- BACH2 (BTB domain and CNC homolog 2)
- DLL4 (delta like canonical Notch ligand 4)
- ELF2 (E74 like ETS transcription factor 2)
- AZIN1 (antizyme inhibitor 1)
- CHD9 (chromodomain helicase DNA binding protein 9)
- ZNF106 (zinc finger protein 106)
- PLA2G4A (phospholipase A2 group IVA)
- ABCA6 (ATP binding cassette subfamily A member 6)

Predicted targets, score 90 to 100 (65):
- RNGTT (RNA guanylyltransferase and 5'-phosphatase)
- VEZF1 (vascular endothelial zinc finger 1)
- IPO7 (importin 7)
- TMSB4X (thymosin beta 4 X-linked)
- VSTM2A (V-set and transmembrane domain containing 2A)
- USP6NL (USP6 N-terminal like)
- TRNT1 (tRNA nucleotidyl transferase 1)
- PDE7A (phosphodiesterase 7A)
- AUTS2 (activator of transcription and developmental regulator AUTS2)
- PTBP1 (polypyrimidine tract binding protein 1)
- ZDHHC15 (zinc finger DHHC-type palmitoyltransferase 15)
- C9H9orf78 (chromosome 9 C9orf78 homolog)
- NFIC (nuclear factor I C)
- UBE2W (ubiquitin conjugating enzyme E2 W)
- FBXL14 (F-box and leucine rich repeat protein 14)
- LOC478184 (pre-mRNA-splicing factor SYF2)
- OTOGL (otogelin like)
- YIPF6 (Yip1 domain family member 6)
- TPCN1 (two pore segment channel 1)
- NRG3 (neuregulin 3)
- PTPRE (protein tyrosine phosphatase receptor type E)
- REST (RE1 silencing transcription factor)
- FLI1 (Fli-1 proto-oncogene, ETS transcription factor)
- THAP5 (THAP domain containing 5)
- KCNH7 (potassium voltage-gated channel subfamily H member 7)
- SLC38A6 (solute carrier family 38 member 6)
- IFIT5 (interferon induced protein with tetratricopeptide repeats 5)
- SLC12A2 (solute carrier family 12 member 2)
- SBNO2 (strawberry notch homolog 2)
- CAP1 (cyclase associated actin cytoskeleton regulatory protein 1)
- LOC490151 (TLC domain-containing protein 4)
- RORB (RAR related orphan receptor B)
- ABHD18 (abhydrolase domain containing 18)
- RAB11FIP2 (RAB11 family interacting protein 2)
- OXR1 (oxidation resistance 1)
- PHF3 (PHD finger protein 3)
- DOC2A (double C2 domain alpha)
- PDE4D (phosphodiesterase 4D)
- NFIA (nuclear factor I A)
- CACNA1C (calcium voltage-gated channel subunit alpha1 C)
- GATM (glycine amidinotransferase)
- RGS7BP (regulator of G protein signaling 7 binding protein)
- BCL2 (BCL2 apoptosis regulator)
- WRNIP1 (WRN helicase interacting protein 1)
- CCDC172 (coiled-coil domain containing 172)
- RICTOR (RPTOR independent companion of MTOR complex 2)
- LRRC57 (leucine rich repeat containing 57)
- SORL1 (sortilin related receptor 1)
- TYW5 (tRNA-yW synthesizing protein 5)
- DACT1 (dishevelled binding antagonist of beta catenin 1)
- ABHD13 (abhydrolase domain containing 13)
- PAXBP1 (PAX3 and PAX7 binding protein 1)
- SOCS5 (suppressor of cytokine signaling 5)
- NBEA (neurobeachin)
- CXADR (CXADR Ig-like cell adhesion molecule)
- FBXO33 (F-box protein 33)
- BMAL1 (basic helix-loop-helix ARNT like 1)
- TCEAL1 (transcription elongation factor A like 1)
- LOC100683370 (thymosin beta-4)
- TMPRSS4 (transmembrane serine protease 4)
- LHFPL6 (LHFPL tetraspan subfamily member 6)
- SYN1 (synapsin I)
- KLF5 (KLF transcription factor 5)
- ZNF521 (zinc finger protein 521)
- KCNB1 (potassium voltage-gated channel subfamily B member 1)

Transcript models since retired from RefSeq, score 80 or more (317):
XM_014110590, XM_014112915, XM_014120951, XM_014106306, XM_845738, XM_014115473, XM_005618898, XM_014110762, XM_014115714, XM_014106784, XM_014120652, XM_005619566, XM_014118154, XM_014109657, XM_014112930, XM_014122613, XM_005633688, XM_014107375, XM_005624443, XM_014106766, XM_014111758, XM_005638093, XM_014113076, XM_005630957, XM_014121402,
XM_014111962, XM_014113707, XM_014115949, XM_014121401, XM_014106782, XM_005618899, XM_014122725, XM_014116679, XM_014108583, XM_005627829, XM_862860, XM_005641432, XM_005626308, XM_014106303, XM_014122004, XM_005641174, XM_014111610, XM_014115633, XM_005638775, XM_014122614, XM_014115945, XM_014106310, XM_014106315, XM_014115976, XM_547272,
XM_014121623, XM_005617565, XM_014108983, XM_005641171, XM_547123, XM_014112823, XM_014110079, XM_003431458, XM_540941, XM_005638423, XM_014114988, XM_005619802, XM_014112998, XM_005617148, XM_014117785, XM_014115688, XM_005627842, XM_014113101, XM_014110400, XM_005638773, XM_005637407, XM_014112821, XM_005632015, XM_014115474, XM_005641169,
XM_014119647, XM_014112548, XM_014108301, XM_014110860, XM_005620658, XM_005640516, XM_014111832, XM_014113102, XM_014112549, XM_014115641, XM_005638426, XM_014115479, XM_014115472, XM_014107742, XM_014115978, XM_014115626, XM_014106311, XM_005618555, XM_014116678, XM_005629427, XM_005639312, XM_005622893, XM_014115928, XM_005638094, XM_005623441,
XM_014106780, XM_014112547, XM_014113103, XM_014108217, XM_014115493, XM_014122005, XM_014110316, XM_014109725, XM_005618556, XM_005626309, XM_014106312, XM_014118509, XM_014118155, XM_005641507, XM_014106308, XM_014110934, XM_014115971, XM_014106781, XM_014106856, XM_005641170, XM_014119098, XM_545282, XM_014106314, XM_014115468, XM_014108689,
XM_545196, XM_014106307, XM_014112997, XM_014115973, XM_005641620, XM_005631000, XM_003640017, XM_014118210, XM_005631175, XM_014121404, XM_005615618, XM_014106789, XM_014116684, XM_014113732, XM_014116680, XM_014112319, XM_005631787, XM_014108298, XM_861842, XM_014110275, XM_005630501, XM_003435590, XM_536268, XM_005638428, XM_005621886,
XM_014115642, XM_014113731, XM_014106783, XM_014110401, XM_005629550, XM_014117981, XM_544843, XM_014121405, XM_014106786, XM_014120566, XM_853513, XM_014115475, XM_014109601, XM_005633686, XM_014108292, XM_014115618, XM_014106375, XM_014109497, XM_014116683, XM_005638767, XM_850141, XM_005638157, XM_014106779, XM_014117454, XM_014120096,
XM_005616245, XM_540977, XM_014115469, XM_005633683, XM_005638429, XM_014113126, XM_014120651, XM_005623072, XM_005618558, XM_844064, XM_014113733, XM_014122729, XM_014115951, XM_014110354, XM_848173, XM_014115639, XM_014106498, XM_014111857, XM_014115950, XM_014122611, XM_014115929, XM_014122726, XM_014121403, XM_014106778, XM_014122707,
XM_005618559, XM_014119097, XM_014114422, XM_003433553, XM_014122724, XM_014110935, XM_014106775, XM_005638058, XM_005621881, XM_014106376, XM_544260, XM_005618124, XM_014112546, XM_014115944, XM_005633685, XM_014113734, XM_014110399, XM_005618628, XM_014122612, XM_005631782, XM_014106790, XM_005633185, XM_014113509, XM_014115946, XM_014115947,
XM_014106369, XM_005629564, XM_005635468, XM_014116681, XM_014121691, XM_014113124, XM_014106367, XM_005631785, XM_014106309, XM_005640714, XM_003435472, XM_853001, XM_014110681, XM_014115927, XM_005622903, XM_014110764, XM_014111856, XM_014121692, XM_014110679, XM_014115467, XM_544134, XM_005621887, XM_005641885, XM_005641621, XM_014110398,
XM_014119889, XM_005630704, XM_014112822, XM_014119688, XM_014116665, XM_844298, XM_014108297, XM_014109042, XM_014115477, XM_014115975, XM_014110301, XM_546814, XM_014115624, XM_014106302, XM_014118049, XM_005621883, XM_014106278, XM_005631784, XM_005632109, XM_014115972, XM_014116677, XM_014106301, XM_014111042, XM_014108215, XM_005637367,
XM_005632684, XM_014115974, XM_014107479, XM_014114308, XM_005625992, XM_014112318, XM_005621889, XM_014112550, XM_005639190, XM_005631964, XM_014113128, XM_532888, XM_014113735, XM_005621177, XM_014115620, XM_850887, XM_014113990, XM_014112820, XM_851686, XM_014106787, XM_014110904, XM_005622987, XM_005633153, XM_005628748, XM_005620659,
XM_014106774, XM_014113989, XM_005619075, XM_014111609, XM_014106785, XM_014106368, XM_005638541, XM_014111009, XM_014106304, XM_014110761, XM_014106773, XM_014118822, XM_005634469, XM_014111961, XM_014106305, XM_542667, XM_014113736
